# imp metabolic process

Organism: Homo sapiens
Source: Harmonizome dataset GO Biological Process Annotations
Set type: biological process
Association: gene-biological process associations from curated gene annotations
Measurement: association by literature curation

The chemical reactions and pathways involving IMP, inosine monophosphate. (Gene Ontology, GO_0046040)

Genes (14):
- ADSL (adenylosuccinate lyase)
- ADSS1 (adenylosuccinate synthase 1)
- ADSS2 (adenylosuccinate synthase 2)
- AMPD1 (adenosine monophosphate deaminase 1)
- AMPD2 (adenosine monophosphate deaminase 2)
- AMPD3 (adenosine monophosphate deaminase 3)
- ATIC (5-aminoimidazole-4-carboxamide ribonucleotide formyltransferase/IMP cyclohydrolase)
- GART (phosphoribosylglycinamide formyltransferase, phosphoribosylglycinamide synthetase, phosphoribosylaminoimidazole synthetase)
- HPRT1 (hypoxanthine phosphoribosyltransferase 1)
- NT5C2 (5'-nucleotidase, cytosolic II)
- PAICS (phosphoribosylaminoimidazole carboxylase and phosphoribosylaminoimidazolesuccinocarboxamide synthase)
- PFAS (phosphoribosylformylglycinamidine synthase)
- PPAT (phosphoribosyl pyrophosphate amidotransferase)
- PRTFDC1 (phosphoribosyl transferase domain containing 1)

Link: http://amigo.geneontology.org/amigo/term/GO:0046040
